oxidized purine DNA binding
Homo sapiens, Harmonizome dataset GO Molecular Function Annotations 2025

Interacting selectively and non-covalently with oxidized purine residues in DNA. (Gene Ontology, GO_0032357)

Link: http://amigo.geneontology.org/amigo/term/GO:0032357
Set type: molecular function
Association: gene-molecular function associations from curated gene annotations
Measurement: association by literature curation

Genes (10):
- MUTYH (mutY DNA glycosylase)
- POT1 (protection of telomeres 1)
- MSH6 (mutS homolog 6)
- RECQL4 (RecQ like helicase 4)
- RPS3 (ribosomal protein S3)
- MSH3 (mutS homolog 3)
- WRN (WRN RecQ like helicase)
- BLM (BLM RecQ like helicase)
- OGG1 (8-oxoguanine DNA glycosylase)
- MSH2 (mutS homolog 2)
